Organism: Rattus norvegicus
Source: Alliance of Genome Resources disease annotations
Evidence codes: IEA electronic annotation; IEP expression pattern

Associated genes (3):
- Abca1 (ATP binding cassette subfamily A member 1): marker, IEP PMID:24619822
- Hmgcr (3-hydroxy-3-methylglutaryl-CoA reductase): marker, IEP PMID:24619822
- Polg (DNA polymerase gamma, catalytic subunit): implicated via orthology, IEA based on POLG (Hsa)

Disease: premature menopause
An ovarian dysfunction that is the loss of normal ovarian function before age 40.
Identifier: DOID:10787
Synonyms: menopause praecox
Parent terms: is a ovarian dysfunction
